POLR3E (Homo sapiens): relations recorded in curated interaction databases

POLR3E interacts with ACAD11 (IntAct/BioGRID) [PMID 28514442, 33961781]; ACADM (BioGRID) [PMID 35271311]; BAG5 (IntAct/BioGRID) [PMID 28514442]; BCCIP (BioGRID) [PMID 26344197]; BDP1 (IntAct/BioGRID) [PMID 26496610, 35271311]; BRF1 (IntAct/BioGRID) [PMID 26496610]; CDC5L (IntAct) [PMID 20467437]; CHM (IntAct) [PMID 19615732]; CIC (BioGRID) [PMID 29844126]; CKAP2 (BioGRID) [PMID 33961781]; CRCP (IntAct/BioGRID) [PMID 24981860, 26344197, 26496610, 28514442, 33558764, 33558766 and 2 more]; CSNK2A1 (BioGRID) [PMID 35271311]; CSNK2A2 (BioGRID) [PMID 35271311]; CYP2E1 (IntAct/BioGRID) [PMID 28514442, 33961781]; DNAAF10 (IntAct/BioGRID) [PMID 24981860, 26496610, 33961781]; FMNL1 (IntAct/BioGRID) [PMID 26496610]; GIMAP8 (IntAct/BioGRID) [PMID 28514442, 33961781]; GNB2 (IntAct/BioGRID) [PMID 28514442]; GPN1 (IntAct/BioGRID) [PMID 17643375, 26496610, 33961781]; GPN3 (IntAct/BioGRID) [PMID 26186194, 26496610, 28514442, 33961781]; GTF3C3 (IntAct/BioGRID) [PMID 28514442, 33961781]; H4C1 (BioGRID) [PMID 30804502]; H4C11 (BioGRID) [PMID 30804502]; H4C12 (BioGRID) [PMID 30804502]; H4C13 (BioGRID) [PMID 30804502].
POLR3E interacts with H4C14 (BioGRID) [PMID 30804502]; H4C15 (BioGRID) [PMID 30804502]; H4C16 (BioGRID) [PMID 30804502]; H4C2 (BioGRID) [PMID 30804502]; H4C3 (BioGRID) [PMID 30804502]; H4C4 (BioGRID) [PMID 30804502]; H4C5 (BioGRID) [PMID 30804502]; H4C6 (BioGRID) [PMID 30804502]; H4C8 (BioGRID) [PMID 30804502]; H4C9 (BioGRID) [PMID 30804502]; HK2 (BioGRID) [PMID 35271311]; HNF4A (BIND) [PMID 14988562]; IQGAP1 (IntAct/BioGRID) [PMID 30021884]; KEAP1 (IntAct/BioGRID) [PMID 26496610]; MAF1 (BioGRID) [PMID 33961781, 35271311]; MED4 (BioGRID) [PMID 24981860]; MYZAP (BioGRID) [PMID 24981860]; PDHA1 (BioGRID) [PMID 35271311]; PDRG1 (IntAct/BioGRID) [PMID 24981860, 26496610]; PFDN2 (IntAct/BioGRID) [PMID 24981860, 26496610]; PFDN6 (IntAct/BioGRID) [PMID 24981860, 26496610]; PIH1D1 (IntAct/BioGRID) [PMID 24981860, 26186194, 26496610, 28514442, 33961781]; PLEKHA4 (BioGRID) [PMID 31091453]; POLR1A (BioGRID) [PMID 24981860]; POLR1B (BioGRID) [PMID 24981860].
POLR3E interacts with POLR1C (IntAct/BioGRID) [PMID 24981860, 26496610, 28514442, 33558764, 33558766, 33961781 and 2 more]; POLR1D (IntAct/BioGRID) [PMID 24981860, 33558764, 33558766, 33961781, 35271311]; POLR1E (BioGRID) [PMID 24981860]; POLR1G (BioGRID) [PMID 24981860]; POLR1H (BioGRID) [PMID 24981860]; POLR2A (BioGRID) [PMID 24981860]; POLR2B (BioGRID) [PMID 24981860]; POLR2C (BioGRID) [PMID 24981860]; POLR2D (BioGRID) [PMID 24981860]; POLR2E (IntAct/BioGRID) [PMID 24981860, 26496610, 28514442, 33558764, 33558766, 33961781 and 1 more]; POLR2F (IntAct/BioGRID) [PMID 24981860, 26496610, 33558764, 33558766, 33961781, 35271311]; POLR2G (BioGRID) [PMID 24981860]; POLR2H (IntAct/BioGRID) [PMID 24981860, 26496610, 33558764, 33558766, 35271311]; POLR2I (BioGRID) [PMID 24981860]; POLR2J (BioGRID) [PMID 24981860]; POLR2K (IntAct/BioGRID) [PMID 24981860, 26496610, 33558764, 33558766, 35271311]; POLR2L (IntAct/BioGRID) [PMID 24981860, 33558764, 33558766, 33961781, 35271311]; POLR2M (BioGRID) [PMID 24981860]; POLR3A (IntAct/BioGRID/HPRD) [PMID 12391170, 24981860, 26344197, 26496610, 28514442, 33558764 and 4 more]; POLR3B (IntAct/BioGRID) [PMID 24981860, 26344197, 26496610, 28514442, 33558764, 33558766 and 4 more]; POLR3C (IntAct/BioGRID) [PMID 26344197, 26496610, 28514442, 33558764, 33558766, 33961781 and 2 more]; POLR3D (IntAct/BioGRID/HPRD) [PMID 12391170, 24981860, 26186194, 26344197, 26496610, 28514442 and 5 more]; POLR3F (IntAct/BioGRID) [PMID 26344197, 26496610, 28514442, 33558764, 33558766, 33961781 and 2 more]; POLR3G (IntAct/BioGRID) [PMID 26344197, 26496610, 28514442, 33558764, 33558766, 33961781 and 2 more]; POLR3GL (IntAct/BioGRID) [PMID 26496610, 28514442, 33961781, 35271311, 35831314].
POLR3E interacts with POLR3H (IntAct/BioGRID) [PMID 17643375, 24981860, 26344197, 26496610, 28514442, 33558764 and 4 more]; POLR3K (IntAct/BioGRID) [PMID 24981860, 26496610, 28514442, 33558764, 33558766, 33961781 and 1 more]; PPP1CA (IntAct/BioGRID) [PMID 26186194, 28514442, 33961781]; PPP1CC (IntAct/BioGRID) [PMID 26186194, 28514442, 33961781]; PRDX3 (BioGRID) [PMID 35271311]; PRKN (BioGRID) [PMID 35509820]; PSME1 (BioGRID) [PMID 33961781]; PSMG1 (BioGRID) [PMID 35271311]; RAE1 (BioGRID) [PMID 19615732]; RBP4 (BioGRID) [PMID 33961781]; RBPJ (BioGRID) [PMID 36129980]; RPAP2 (BioGRID) [PMID 17643375, 24981860, 35831314]; RPAP3 (IntAct/BioGRID) [PMID 24981860, 26496610, 33961781]; RPRD1A (BioGRID) [PMID 24981860]; RPRD1B (BioGRID) [PMID 24981860]; RPRD2 (BioGRID) [PMID 24981860]; RPS19BP1 (IntAct/BioGRID) [PMID 26496610]; RUVBL2 (IntAct/BioGRID) [PMID 26496610]; RYBP (IntAct) [PMID 34316702]; SLC25A14 (IntAct/BioGRID) [PMID 28514442, 33961781]; SLC25A19 (IntAct/BioGRID) [PMID 26496610]; SLC25A20 (IntAct/BioGRID) [PMID 28514442, 33961781]; SLC25A6 (IntAct/BioGRID) [PMID 26496610]; SNRPA (BioGRID) [PMID 35271311]; SSRP1 (IntAct/BioGRID) [PMID 19214185].
POLR3E interacts with SUPT6H (IntAct/BioGRID) [PMID 26496610]; TBK1 (BioGRID) [PMID 37506885]; TMEM263 (IntAct/BioGRID) [PMID 26496610]; TPRKB (BioGRID) [PMID 35271311]; TRIM25 (BioGRID) [PMID 29117863]; TRIM52 (BioGRID) [PMID 33961781]; TRIM67 (BioGRID) [PMID 36215168]; TRMT1L (BioGRID) [PMID 35271311]; TSFM (BioGRID) [PMID 35271311]; TUBA4A (IntAct/BioGRID) [PMID 28514442]; URI1 (IntAct/BioGRID) [PMID 24981860, 26496610, 27780869, 33961781]; UVRAG (BioGRID) [PMID 35271311]; UXT (IntAct/BioGRID) [PMID 24981860, 28514442, 33961781]; ZRANB1 (BioGRID) [PMID 35944360].
POLR3E is affected by magnesium(2+) (IntAct) [PMID 14681455, 33558764, 35133940]; zinc(2+) (IntAct) [PMID 14681455, 33558764, 35133940].
POLR3E is in a complex with CRCP (IntAct) [PMID 14681455, 33558764, 35133940]; POLR1C (IntAct) [PMID 14681455, 33558764, 35133940]; POLR1D (IntAct) [PMID 14681455, 33558764, 35133940]; POLR2E (IntAct) [PMID 14681455, 33558764, 35133940]; POLR2F (IntAct) [PMID 14681455, 33558764, 35133940]; POLR2H (IntAct) [PMID 14681455, 33558764, 35133940]; POLR2K (IntAct) [PMID 14681455, 33558764, 35133940]; POLR2L (IntAct) [PMID 14681455, 33558764, 35133940]; POLR3A (IntAct) [PMID 14681455, 33558764, 35133940]; POLR3B (IntAct) [PMID 14681455, 33558764, 35133940]; POLR3C (IntAct) [PMID 14681455, 33558764, 35133940]; POLR3D (IntAct) [PMID 14681455, 33558764, 35133940]; POLR3F (IntAct) [PMID 14681455, 33558764, 35133940]; POLR3G (IntAct) [PMID 14681455, 33558764, 35133940]; POLR3GL (IntAct) [PMID 14681455, 33558764, 35133940]; POLR3H (IntAct) [PMID 14681455, 33558764, 35133940]; POLR3K (IntAct) [PMID 14681455, 33558764, 35133940].